Organism: Mus musculus
Source: Mouse Genome Informatics, Mammalian Phenotype annotations of single-gene genotypes

Genes whose perturbation gives this phenotype (6):
- Brca1 (breast cancer 1, early onset): Brca1<tm5.1Cxd>/Brca1<tm5.1Cxd> PMID:19996295
- Ccne1 (cyclin E1): Ccne1<tm1Clur>/Ccne1<tm1Clur> PMID:18559482; Ccne1<tm1Jro>/Ccne1<tm1Jro> PMID:18559482
- Cebpd (CCAAT/enhancer binding protein delta): Cebpd<tm1Pfj>/Cebpd<tm1Pfj> PMID:12626772
- Ddr1 (discoidin domain receptor family, member 1): Ddr1<tm1Wfv>/Ddr1<tm1Wfv> PMID:11283268
- Robo1 (roundabout guidance receptor 1): Robo1<tm1Matl>/Robo1<tm1Matl> PMID:18829537
- Slc30a2 (solute carrier family 30 (zinc transporter), member 2): Slc30a2<tm1Kgna>/Slc30a2<tm1Kgna> PMID:25851903

Phenotype: increased mammary gland epithelial cell proliferation
increase in the expansion rate of the cells of the mammary gland epithelium by cell division
Identifier: MP:0010173
Parent terms: is a increased cell proliferation; is a abnormal mammary gland epithelium physiology
